diencephalon
Homo sapiens, TISSUES (Jensen lab), knowledge channel; confidence from 1 to 5

The posterior subdivision of the forebrain.

Identifier: BTO:0000342
Parent terms: part of forebrain
Child terms with annotated genes: epithalamus (4); hypothalamus (115); thalamus (331)
Aspect: BrendaTissueOBO

Genes annotated directly: confidence 4, UniProtKB-RC (445):
61E3.4.4-001 A1A525_HUMAN ABCB1 ABCC4 ACER3 ACOT13 ACOX1 ACP2 ACSS1 ACTR10 ACTR1A ADI1 AHCYL1 ALOXE3 AMPD2 AMT ANKRD50 APLN ARIH2 ARK2C ARL3 ARNT ARPP21 ARV1 ASMT
ASTE1 ATL1 ATP11C ATP13A2 ATP1A3 ATP1B2 ATP2C1 ATP6AP2 ATP6V1A ATP6V1H ATXN10 BCL7A BDH2 BEX1 BICD1 BST1 BTN3A1 C1GALT1C1 CAB39 CABLES1 CACFD1 CACNG5 CAMK2B CAPN12 CCKAR
CCNDBP1 CCSAP CD84 CD99L2 CDK16 CENPM CERS1 CES4A CGREF1 CHMP2B CHORDC1 CHRNA2 CHTOP CLDN2 CLPTM1 CMPK1 COMMD5 CORO1B COX11 CPOX CREB3L3 CRYL1 CRYZ CSDE1 CSGALNACT1
CSRP1 CUX1 CX3CR1 DAZAP2 DBNDD2 DDTL DDX3Y DEPP1 DGKG DLGAP1 DMTF1 DNAJC19 DNAJC6 DOCK7 DPCD DPH6 DPP10 DST DUSP22 DYNC1I2 E5RGE8_HUMAN ECE2 ECHDC1 EFTUD2 EIF1AX
EIF2AK1 EIF3M ELAC2 ELAPOR2 ELAVL4 ELOVL4 EMC4 EMC7 EML2 ENOPH1 EPM2A EPS15L1 ERGIC1 ERI2 ERMN ESD ESM1 ETF1 EXOC5 FAAP20 FAM107B FAM131B FAM161A FBXL15 FEM1B
FGF12 FHL1 FMO1 FUCA2 FYTTD1 GAB3 GABARAP GABRR1 GALC GARNL3 GAS7 GEMIN8 GFAP GIMAP1 GLMP GNAZ GNPDA1 GPC6 GPR61 GRAMD1B GRAMD2B GRB7 GSTO2 H2BC9 HACE1
HADHB HAGH HCN4 HEPN1 HEXA HLCS HMGCR HP1BP3 HRH3 HSPB8 HTR2A HYI HYLS1 IFI16 IFT80 IGFBP7 IL1RAPL2 IL20RB IL32 INO80C INO80Cp INSIG2 IRAG1 IRX6 ISCA1
ITGA6 J3QL51_HUMAN JAM3 KCNC2 KCNF1 KCNQ3 KIAA0319 KISS1R KLF12 KLF8 KLHL13 KLHL2 LACTB2 LAMP5 LAYN LDLR LGALS1 LGALS3 LIMA1 LMTK1 LPAR1 LPAR4 LPIN1 LRP3 LRRN4
LRRTM3 LRTM1 LSM4 LSS MAP10 MAP2K4 MAP7 MAP7D2 MARCHF3 MATR3 MAX MCF2 MCL1 MDGA2 MFSD12 MICAL1 MICU1 MINPP1 MITF MOBP MPC2 MRPL36 MRPL57 MSRA MYCL
MYNN NADK NAPB NCBP3 NDRG4 NDUFA8 NDUFAF2 NDUFB6 NDUFB7 NEUROD4 NKD1 NMB NOL4 NPL NSF NT5C3A NXPH3 OGDHL OPALIN OSBP2 OTOF P14 P2RY12 PAK6 PAM
PARK7 PCDHB6 PCID2 PCYT1B PDC PDE4B PDE5A PDHA1 PDIA6 PDLIM2 PEBP1 PEMT PGM1 PHC2 PHLDA3 PIGG PIGT PITHD1 PLEKHA7 PLSCR3 PLSCR4 PMCH PNCK PNPLA7 POC5
POGLUT1 PPARD PPFIA2 PPP2R1B PPP2R2B PPP2R2C PRDX2 PRKACA PRKACB PRKCH PRUNE2 PSMB5 PSMD6 PTP4A1 PTPRA PTPRN QCR10_HUMAN RAB37 RAB5B RAB6A RABAC1 RAD51D RAPGEF3 RAPGEF4 RASL12
RBBP5 RBM11 RCN3 REPS2 RFX8 RFXAP RGN RGS4 RGS7BP RGS8 RILP RIMS1 RIMS2 RIPK3 RNASEH2A RND2 RO60 RPL17 RPL19 RPP38-DT RRP12 RSU1 RTCB RTN4IP1 SAA1
SAA2 SACM1L SAFB2 SAP18 SART3 SCAMP5 SCARB2 SCG3 SCRN1 SCYL1 SDC4 SDR39U1 SECISBP2 SERPINE2 SGPP1 SGPP2 SH2D5 SHANK1 SIAE SIRAL2 SIRPA SKP2 SLC11A2 SLC17A6 SLC18A3
SLC23A2 SLC25A37 SLC25A46 SLC27A4 SLC35D1 SLC38A1 SLC45A3 SLC4A11 SLC5A7 SLC6A13 SLCO1C1 SLCO2B1 SMAP2 SMIM29 SNCA SNRNP35 SNRPD3 SNX10 SOCS5 SORBS2 SOS1 SPIRE1 SPOCK3 SPSB3 SRRT
SRSF10 STAP1 STKLD1 STOM STRIP1 STXBP3 SULT4A1 SYNPO SYT15 TAFA5 TAGLN3 TBCE TBXAS1 TCAF2 TDRKH TGFA TGFB2 TIMM17B TLE4 TMED4 TMEM11 TMEM126B TMEM165 TMEM17 TMEM232
TMEM233 TMEM53 TMPRSS9 TMSB4Y TMT1B TNFSF10 TOP3A TPK1 TPST1 TRIM34 TRIM36 TRIM6 TSN TUBGCP3 TXNRD1 UBE2E1 UBE2L3 UBE2Q2 UCMA UIMC1 UQCR11 USP46 USP8 VARS2 VTI1B
WAC WSB1 WWC1 YAF2 YAP1 YWHAE ZC3H15 ZEB1 ZFAND6 ZFC3H1 ZFP1 ZFYVE27 ZNF10 ZNF189 ZNF286A ZNF493 ZNF691 ZNF75D ZSCAN20 ZZEF1
